protein insertion into ER membrane
Macaca mulatta, Gene Ontology annotations

The process that results in incorporation of a protein into an endoplasmic reticulum (ER) membrane. It depends on specific topogenic sequences of amino acids that ensure that a protein acquires the proper orientation during its insertion into the ER membrane.

Identifier: GO:0045048
Synonyms: integral ER membrane protein localization; integral ER membrane protein positioning; localization of protein in ER membrane; positioning of protein in ER membrane; protein insertion into endoplasmic reticulum membrane; protein-endoplasmic reticulum insertion
Parent terms: is a protein insertion into membrane; part of endoplasmic reticulum organization; part of protein localization to organelle
Child terms with annotated genes: protein insertion into ER membrane by stop-transfer membrane-anchor sequence (11); tail-anchored membrane protein insertion into ER membrane (17); multi-pass transmembrane protein insertion into ER membrane (5)
Aspect: biological process
Evidence codes: IBA biological aspect of ancestor; IEA electronic annotation

Genes annotated directly (4):
- GET4 (guided entry of tail-anchored proteins factor 4): involved in, IBA; IEA
- TRAM2 (translocation associated membrane protein 2): involved in, IBA; IEA
- TRAM1L1 (translocation associated membrane protein 1 like 1): involved in, IBA
- TRAM1 (translocation associated membrane protein 1): involved in, IBA; IEA

Genes annotated directly: involved in, IEA (5):
- MAN2B1 (mannosidase alpha class 2B member 1)
- WDR83OS (WD repeat domain 83 opposite strand)
- GET3 (guided entry of tail-anchored proteins factor 3, ATPase)
- CCDC47 (coiled-coil domain containing 47)
- SEC61A1 (SEC61 translocon subunit alpha 1)

Further genes annotated to more specific terms (20):
- EMC7 (ER membrane protein complex subunit 7)
- SGTA (small glutamine rich tetratricopeptide repeat co-chaperone alpha)
- WNK1 (WNK lysine deficient protein kinase 1)
- EMC6 (ER membrane protein complex subunit 6)
- EMC1 (ER membrane protein complex subunit 1)
- EMC2 (ER membrane protein complex subunit 2)
- EMC3 (ER membrane protein complex subunit 3)
- NCLN (nicalin)
- UBL4A (ubiquitin like 4A)
- LOC714226 (BOS complex subunit NOMO1)
- MMGT1 (membrane magnesium transporter 1)
- TMCO1 (transmembrane and coiled-coil domains 1)
- EMC4 (ER membrane protein complex subunit 4)
- EMC10 (ER membrane protein complex subunit 10)
- EMC9 (ER membrane protein complex subunit 9)
- EMC8 (ER membrane protein complex subunit 8)
- GET1 (guided entry of tail-anchored proteins factor 1)
- CAMLG (calcium modulating ligand)
- TMEM147 (transmembrane protein 147)
- BAG6 (BAG cochaperone 6)
